Kinase: KDR (kinase insert domain receptor)
Species: Homo sapiens
Database: KEA3, PIPs library
Content: binding partners predicted by PIPs

Interacting proteins (117):
A2M, ABL1, ADAM15, ALB, ASB12, ATR, AXL, BCAR1, BLNK, BTK, C3, CALM2, CASP3, CBL, CBLB, CD2AP, CD5, CHN2, CHRM2, CLEC14A, COL15A1, CRKL, CSF1R, CSK, CTNNB1,
CTTN, DOK1, EGFR, EIF5B, EPHA2, EPHB2, EPOR, EPS8, F3, FGR, FLT1, FLT3, FRS2, FYN, GAB2, GRAP, GRB2, HCK, HLA-DRA, IKBKB, IKBKE, IL22RA2, IL6ST, ILK, INSR,
IRS1, ITK, JAK2, KHDRBS1, KIT, KLK3, KRT6C, LAIR1, LCK, LCP2, LTK, LYN, MAP2K5, MET, MST1R, NACA, NCAM2, NCK1, NCK2, NRG4, PDGFRB, PECAM1, PIK3R2, PIKFYVE, PKN3,
PPID, PRKCA, PRKCE, PRKCZ, PTK2B, PTPN2, PTPN6, PTPRB, RAD51, RET, RYR2, SFTPA2, SH3BP5, SH3KBP1, SHC1, SHC2, SHC3, SLA, SLA2, SOS1, SRC, STAT1, STAT3, STAT5A, STAT5B,
SYK, TGFA, TGFB1, TSHR, TXK, TYK2, VAV1, VEGFD, WAS, WASL, WIPF1, YES1, YWHAB, YWHAG, YWHAQ, YWHAZ, ZAP70
